Organism: Homo sapiens
Source: Harmonizome dataset GO Biological Process Annotations 2015
Set type: biological process

Genes (573):
ABCB11, ABCC8, ABCC9, ADRA1A, ANK2, ANXA6, AOC1, AQP1, ARMC1, ASIC1, ASIC2, ASIC3, ASIC4, ASIC5, ATOX1, ATP12A, ATP1A1, ATP1A2, ATP1A3, ATP1A4, ATP1B1, ATP1B2, ATP1B3, ATP2A1, ATP2A2,
ATP2A3, ATP2B1, ATP2B2, ATP2B3, ATP2B4, ATP2C1, ATP2C2, ATP4A, ATP4B, ATP6AP1, ATP6V0A1, ATP6V0A2, ATP6V0A4, ATP6V0B, ATP6V0C, ATP6V0D1, ATP6V0D2, ATP6V0E1, ATP6V0E2, ATP6V1A, ATP6V1B1, ATP6V1B2, ATP6V1C1, ATP6V1C2, ATP6V1D,
ATP6V1E1, ATP6V1E2, ATP6V1F, ATP6V1G1, ATP6V1G2, ATP6V1G3, ATP6V1H, ATP7A, ATP7B, BHLHA15, BSPRY, CACFD1, CACHD1, CACNA1A, CACNA1B, CACNA1C, CACNA1D, CACNA1E, CACNA1F, CACNA1G, CACNA1H, CACNA1I, CACNA1S, CACNA2D1, CACNA2D2,
CACNA2D3, CACNA2D4, CACNB1, CACNB2, CACNB3, CACNB4, CACNG1, CACNG2, CACNG3, CACNG4, CACNG5, CACNG6, CACNG7, CACNG8, CALCRL, CALHM1, CAMK2A, CAMK2B, CAMK2G, CASK, CASR, CATSPER1, CATSPER2, CATSPER3, CATSPER4,
CAV1, CBLIF, CCL19, CCL21, CCL3, CCL5, CCL8, CCN2, CCR1, CCR5, CCR7, CCS, CCT8L2, CDH23, CDK2, CDK5, CDKN1B, CHERP, CHP1, CHRNA10, CHRNA4, CHRNA9, CHRNB2, CLCA1, CLDN16,
CLTC, CNGA1, CNGA2, CNGA3, CNGA4, CNGB1, CNGB3, CNNM2, COMMD3, COMMD9, CORO1A, COX17, CP, CRACR2A, CRACR2B, CSN2, CUL5, CUTC, CYP27B1, CYSLTR1, DDIT3, DNM2, DRD2, ERO1A, F2R,
FGF2, FKBP1A, FKBP1B, FKBP4, FTH1, FTHL17, FTL, FTMT, FXYD2, FXYD4, FYN, GAS6, GCK, GJA4, GJA5, GPM6A, GRIN1, GRIN2A, GRIN2B, GRIN3A, GRIN3B, GRM7, HCN1, HCN2, HCN3,
HCN4, HEPH, HEPHL1, HFE, HPN, HTR2A, HTR2B, HTR2C, HTR3A, IBTK, IL1RAPL1, IREB2, ITGAV, ITPR1, ITPR2, ITPR3, JPH1, JPH2, JPH3, JPH4, KCNA1, KCNA10, KCNA2, KCNA3, KCNA4,
KCNA5, KCNA6, KCNA7, KCNAB1, KCNAB2, KCNAB3, KCNB1, KCNB2, KCNC1, KCNC2, KCNC3, KCNC4, KCND1, KCND2, KCND3, KCNE1, KCNE2, KCNE3, KCNE4, KCNE5, KCNF1, KCNG1, KCNG2, KCNG3, KCNG4,
KCNH1, KCNH2, KCNH3, KCNH4, KCNH5, KCNH6, KCNH7, KCNH8, KCNIP1, KCNIP2, KCNIP3, KCNIP4, KCNJ1, KCNJ10, KCNJ11, KCNJ12, KCNJ13, KCNJ14, KCNJ15, KCNJ16, KCNJ2, KCNJ3, KCNJ4, KCNJ5, KCNJ6,
KCNJ8, KCNJ9, KCNK1, KCNK10, KCNK12, KCNK13, KCNK15, KCNK16, KCNK17, KCNK18, KCNK2, KCNK3, KCNK4, KCNK5, KCNK6, KCNK7, KCNK9, KCNMA1, KCNMB1, KCNMB2, KCNMB3, KCNMB4, KCNN1, KCNN2, KCNN3,
KCNN4, KCNQ1, KCNQ2, KCNQ3, KCNQ4, KCNQ5, KCNS1, KCNS2, KCNS3, KCNT1, KCNT2, KCNU1, KCNV1, KCNV2, KLHL3, LCK, LMTK2, LOXHD1, LTF, MAGT1, MCOLN1, MCOLN2, MCOLN3, MCU, MCUB,
MCUR1, MELTF, MICU1, MICU2, MMGT1, MRS2, MS4A12, MT3, MTMR6, MYB, NALCN, NCS1, NDUFA9, NECTIN1, NEDD4L, NFATC1, NHERF1, NIPA1, NIPA2, NIPAL1, NIPAL2, NIPAL3, NIPAL4, NMUR1, NMUR2,
NOL3, NPY, NSF, OPRM1, ORAI1, ORAI3, P2RX1, P2RX4, P2RX7, P2RY12, PANX1, PDE2A, PICALM, PKD1, PKD1L1, PKD1L3, PKD2, PKD2L1, PKD2L2, PKDREJ, PLCG2, PLCZ1, PLN, PPP3CA, PRKCB,
PRKCE, PSEN1, PSEN2, PTPRC, RAB11B, RAMP1, RAMP2, RAMP3, RASA3, REP15, REST, RYR1, RYR2, RYR3, SARAF, SCARA5, SCN10A, SCN11A, SCN1A, SCN1B, SCN2A, SCN2B, SCN3A, SCN3B, SCN4A,
SCN4B, SCN5A, SCN7A, SCN8A, SCN9A, SCNN1A, SCNN1B, SCNN1D, SCNN1G, SCO1, SCO2, SELENOK, SFXN1, SGK1, SHROOM2, SLC10A1, SLC10A2, SLC10A4, SLC10A5, SLC10A6, SLC10A7, SLC11A1, SLC11A2, SLC12A1, SLC12A2,
SLC12A3, SLC12A4, SLC12A5, SLC12A6, SLC12A7, SLC12A8, SLC13A1, SLC13A2, SLC13A3, SLC13A4, SLC13A5, SLC17A1, SLC17A2, SLC17A3, SLC17A4, SLC17A6, SLC17A7, SLC17A8, SLC20A1, SLC20A2, SLC22A4, SLC22A5, SLC23A1, SLC23A2, SLC24A1,
SLC24A2, SLC24A3, SLC24A4, SLC24A5, SLC25A25, SLC25A37, SLC30A1, SLC30A10, SLC30A2, SLC30A3, SLC30A4, SLC30A5, SLC30A6, SLC30A7, SLC30A8, SLC30A9, SLC31A1, SLC31A2, SLC34A1, SLC34A2, SLC34A3, SLC35G1, SLC38A1, SLC38A10, SLC38A11,
SLC38A2, SLC38A3, SLC38A4, SLC38A6, SLC38A7, SLC38A8, SLC39A1, SLC39A10, SLC39A11, SLC39A12, SLC39A13, SLC39A14, SLC39A2, SLC39A3, SLC39A4, SLC39A5, SLC39A6, SLC39A7, SLC39A8, SLC39A9, SLC3A2, SLC40A1, SLC4A10, SLC4A11, SLC4A4,
SLC4A5, SLC4A7, SLC4A8, SLC4A9, SLC5A1, SLC5A10, SLC5A11, SLC5A12, SLC5A2, SLC5A4, SLC5A5, SLC5A6, SLC5A7, SLC5A8, SLC5A9, SLC60A2, SLC6A15, SLC6A8, SLC8A1, SLC8A2, SLC8A3, SLC8B1, SLC9A1, SLC9A2, SLC9A3,
SLC9A4, SLC9A5, SLC9A6, SLC9A7, SLC9A8, SLC9A9, SLC9B2, SLC9C1, SLC9C2, SLN, SMDT1, SNX3, SRI, STEAP1, STEAP1B, STEAP2, STEAP3, STEAP4, STIM1, STIM2, STOML2, TCIRG1, TCN1, TCN2, TF,
TFR2, TFRC, TMC1, TMC2, TMEM165, TMEM266, TMEM37, TMEM38A, TMEM38B, TPCN1, TPCN2, TPT1, TRAPPC10, TRDN, TRPA1, TRPC1, TRPC3, TRPC4, TRPC4AP, TRPC5, TRPC6, TRPC7, TRPM1, TRPM2, TRPM3,
TRPM4, TRPM5, TRPM6, TRPM7, TRPM8, TRPV1, TRPV2, TRPV3, TRPV4, TRPV5, TRPV6, TSC1, TTYH1, TUSC3, VDR, VPS4B, WNK4, XCL1, XCR1, ZDHHC13, ZDHHC17, ZP2, ZP3

Gene set: metal ion transport
The directed movement of metal ions, any metal ion with an electric charge, into, out of or within a cell, or between cells, by means of some agent such as a transporter or pore. (Gene Ontology, GO_0030001)
Link: http://amigo.geneontology.org/amigo/term/GO:0030001
